DNA polymerase III complex
Rattus norvegicus, Gene Ontology annotations

The DNA polymerase III holoenzyme is a complex that contains 10 different types of subunits. These subunits are organized into 3 functionally essential sub-assemblies: the pol III core, the beta sliding clamp processivity factor and the clamp-loading complex. The pol III core carries out the polymerase and the 3'-5' exonuclease proofreading activities. The polymerase is tethered to the template via the sliding clamp processivity factor. The clamp-loading complex assembles the beta processivity factor onto the primer template and plays a central role in the organization and communication at the replication fork.

Identifier: GO:0009360
Synonyms: DNA polymerase III holoenzyme complex
Parent terms: is a DNA polymerase complex
Aspect: cellular component
Evidence codes: ISO sequence orthology; ISS sequence or structural similarity

Genes annotated directly (1):
- Crcp (CGRP receptor component): part of, ISS; ISO
